# AVHR

Organism: Caenorhabditis elegans
Source: Alliance of Genome Resources curated wild-type expression

Neuron, mainly postsynaptic in ventral cord and presynaptic in the ring

Genes expressed here (40):
- zag-1 (Zinc finger E-box-binding homeobox protein zag-1): (L4 larva Ce, in situ reporter) PMID:32814896
- glr-4 (GLutamate Receptor family (AMPA)): (Nematoda Life Stage, in situ reporter) PMID:11222641; (Nematoda Life Stage, in situ reporter) PMID:33378642
- ceh-44 (Homeobox protein cut-like ceh-44): (L4 larva Ce, expression assay) PMID:32814896
- ceh-18 (Homeobox protein ceh-18;POU domain protein): (L4 larva Ce, in situ reporter) PMID:32814896
- hlh-34 (Helix-loop-helix 34): (all stages Ce, in situ reporter) PMID:34604715
- unc-103 (Cyclic nucleotide-binding domain-containing protein;Potassium voltage-gated channel unc-103): (Nematoda Life Stage, in situ reporter) PMID:12684455
- oig-1 (Immunoglobulin domain-containing protein oig-1): (Nematoda Life Stage, in situ reporter) PMID:33378642
- ida-1 (Receptor-type tyrosine-protein phosphatase-like ida-1): (Nematoda Life Stage, in situ reporter) PMID:11086294
- nsy-7 (Transcription factor nsy-7): (L4 larva Ce, in situ reporter) PMID:32814896
- ceh-41 (Homeobox domain-containing protein): (L4 larva Ce, in situ reporter) PMID:32814896
- dop-2 (Dopamine receptor 2): (Nematoda Life Stage, in situ reporter) PMID:33378642
- ceh-74 (Homeobox domain-containing protein): (L4 larva Ce, in situ reporter) PMID:32814896
- acr-5 (Acetylcholine receptor subunit alpha-type acr-5): (Nematoda Life Stage, in situ reporter) PMID:33378642
- pdf-1 (Pigment dispersing factor homolog pdf-1): (Nematoda Life Stage, in situ reporter) PMID:33378642
- flp-12 (FMRF-Like Peptide): (Nematoda Life Stage, in situ reporter) PMID:15236235; (Nematoda Life Stage, in situ reporter) PMID:33378642
- ceh-100 (Homeobox domain-containing protein): (L4 larva Ce, expression assay) PMID:32814896
- frpr-14 (G-protein coupled receptors family 1 profile domain-containing protein): (Nematoda Life Stage, in situ reporter) PMID:34741504
- ceh-21 (Homeobox protein ceh-21): (L4 larva Ce, in situ reporter) PMID:32814896
- lin-41 (Protein lin-41): (Nematoda Life Stage, expression assay) PMID:35622497
- ceh-6 (Homeobox protein ceh-6): (L4 larva Ce, in situ reporter) PMID:32814896; (Nematoda Life Stage, immunohistochemistry) PMID:11171402
- flp-26 (GGAGEPLAFSPDMLSLRF-amide): (Nematoda Life Stage, in situ reporter) PMID:33378642
- lad-2 (Ig-like domain-containing protein;Neuroglian): (Nematoda Life Stage, in situ reporter) PMID:33378642
- ceh-82 (Homeobox domain-containing protein): (L4 larva Ce, in situ reporter) PMID:32814896
- ceh-38 (Homeobox protein ceh-38;One cut domain family member): (L4 larva Ce, in situ reporter) PMID:32814896
- ceh-88 (Homeobox domain-containing protein): (L4 larva Ce, in situ reporter) PMID:32814896
- exc-7 (RRM domain-containing protein): (newly molted young adult hermaphrodite Ce, expression assay) PMID:32550450
- ceh-48 (One cut domain family member): (L4 larva Ce, in situ reporter) PMID:32814896
- cam-1 (Tyrosine-protein kinase receptor cam-1): (Nematoda Life Stage, in situ reporter) PMID:10556063
- inx-12 (Innexin-12): (Nematoda Life Stage, in situ reporter) PMID:19621339
- tmc-1 (Transmembrane channel-like protein 1): (Nematoda Life Stage, in situ reporter) PMID:25695879
- magi-1 (Guanylate kinase;Membrane-associated guanylate kinase, WW and PDZ domain-containing protein 2;PDZ domain-containing protein): (Nematoda Life Stage, in situ reporter) PMID:19551147
- ceh-58 (Homeobox domain-containing protein): (L4 larva Ce, expression assay) PMID:32814896
- unc-9 (Innexin;Innexin unc-9): (Nematoda Life Stage, in situ reporter) PMID:19621339
- lgc-57 (Glycine receptor subunit beta-type 4): (Nematoda Life Stage, in situ reporter); (Nematoda Life Stage, in situ reporter) PMID:33378642
- lin-11 (Protein lin-11): (Nematoda Life Stage, in situ reporter) PMID:11546744; (Nematoda Life Stage, in situ reporter) PMID:33378642
- unc-42 (Homeobox protein unc-42): (Nematoda Life Stage, immunohistochemistry) PMID:10207148; (Nematoda Life Stage, expression assay) PMID:34165428; 1 more
- srx-3 (7TM GPCR serpentine receptor class x (Srx) domain-containing protein): (Nematoda Life Stage, in situ reporter) PMID:29293491
- ceh-30 (Homeobox protein ceh-30): (L4 larva Ce, in situ reporter) PMID:32814896
- ceh-39 (Homeobox protein ceh-39): (L4 larva Ce, in situ reporter) PMID:32814896
- ser-2 (G-protein coupled receptors family 1 profile domain-containing protein;Tyramine receptor Ser-2): (Nematoda Life Stage, in situ reporter) PMID:15569254; (Nematoda Life Stage, in situ reporter) PMID:14568548

Identifier: WBbt:0003848
Parent terms: is a lateral ganglion right neuron; is a head neuron; is a AVH; is a embryonic cell
